Set: PMC2878924__F5
Species: Homo sapiens
Database: Harmonizome dataset PFOCR Pathway Figure Associations 2023
Description: DNA damage checkpoint pathways (Pathway Figure Optical Character Recognition, )
Study: PMC2878924
Link: https://pfocr.wikipathways.org/figures/PMC2878924__F5.html
Set type: pathway

Genes (12):
- ATM (ATM serine/threonine kinase)
- MDC1 (mediator of DNA damage checkpoint 1)
- BRCA1 (BRCA1 DNA repair associated)
- RAD1 (RAD1 checkpoint DNA exonuclease)
- RAD50 (RAD50 double strand break repair protein)
- RAD17 (RAD17 checkpoint clamp loader component)
- ATR (ATR checkpoint kinase)
- ATRIP (ATR interacting protein)
- MRE11 (MRE11 double strand break repair nuclease)
- HUS1 (HUS1 checkpoint clamp component)
- TOPBP1 (DNA topoisomerase II binding protein 1)
- CDC45 (cell division cycle 45)
